Organism: Mus musculus
Source: MSigDB 2026.2.Mm, Mammalian Phenotype Ontology

Members (7):
- Adora3 (adenosine A3 receptor)
- Zfp639 (zinc finger protein 639)
- Sting1 (stimulator of interferon response cGAMP interactor 1)
- Jam3 (junction adhesion molecule 3)
- Tcim (transcriptional and immune response regulator)
- Runx1 (runt related transcription factor 1)
- Zfand2b (zinc finger, AN1 type domain 2B)

Set: MP_INCREASED_COMMON_MYELOID_PROGENITOR_CELL_NUMBER
increased number of progenitor cells committed to myeloid lineage, including the megakaryocyte and erythroid lineages
Exact source: MP:0013891
